Transcription factor: MBD4 (methyl-CpG binding domain 4, DNA glycosylase)
Species: Homo sapiens
Database: ChEA3 tissue library, osteoblast
Content: genes co-expressed with the factor in samples of this tissue

Co-expressed genes (299):
COMP, IRX3, TBX15, GOLM1, UMAD1, COL10A1, KCNK15, OSBPL3, KCNS1, GAS7, HOXA5, FRMD7, LFNG, HLX, HLA-DPA1, ILDR2, INSL5, CCDC68, DUXAP8, CCN6, RP11-495P10.9, HOXA6, FTCDNL1, IBSP, RP11-34P13.16,
SLC14A1, PTTG1IP, HOXC9, HSPA9, PRCD, ARHGEF3, SLC25A37, HOXD3, SEMA3C, C1GALT1, DNAJC1, TNFSF18, AL589743.1, UNC5B, GLB1L, CPSF4, TBX19, SH3BGR, IL16, RANBP3L, SH3TC1, TBC1D2, CD74, PTPDC1, RFX8,
CUL7, ITPR3, NKX3-1, TMEM255B, FAM157A, ADAMTS16, MTRNR2L4, ROS1, TNFRSF19, LA16C-60H5.7, VDR, DUXAP9, DNM1P33, SCN8A, NRG1, AFF2, NEK11, C3orf80, TMEM144, EIF5, ETV1, SLC22A15, HLA-DRB1, TAMALIN, ZNF365,
GAS6, PGM1, MMP2, NBEAP3, NINJ2, EGFLAM, RP11-496I2.5, AKR1C3, CD80, PC, RP11-147K6.2, LCNL1, VAC14, ISLR2, MTRNR2L2, F8, BACE2, LINC00674, EGR2, RBM22P3, SFRP4, SPP1, GSAP, HOXA3, LLNLF-173C4.1,
GGCX, EVI2B, SYT12, ENOX1, PLA2G5, HOXC4, WDFY2, DDIT4, HLA-DRA, CHST13, CTHRC1, BMP2K, DNAI3, HLA-DRB5, CLBA1, RP11-927P21.9, FST, JCHAIN, CCN5, SNX18P26, MAFIP, RBPJ, RP11-703I16.3, HLA-DMA, RP11-34P13.15,
HK2, AC144568.4, PTPRD, RPS23P8, RP11-536C10.19, HLA-DPB1, CREG1, HLA-DRB8, RP11-92C4.4, HOXC8, KRT31, THSD1, MIPEP, CFL1P6, GALNS, PDGFC, FERD3L, PPFIA4, HOXC5, RP4-733B9.1, CHST11, HOXC10, RP1-200G19.1, HLA-DRB7, SLC49A3,
LOXL4, NRP2, CCDC170, COL6A3, CHI3L1, RP11-536C10.10, CTSB, CLEC2D, HOXB2, SLC18B1, IL20RB, SKAP2, IFT122, OFD1P2Y, FAM20A, SLC26A1, IGBP1P1, BHLHE40, CYP4F35P, VWA1, ZNF736, RP11-75L1.2, DDO, NECTIN4, HOXA1,
HOXC6, FRG1GP, CXADRP2, AC114755.4, MCOLN3, NF1P4, FLVCR2, RP11-494K3.2, MED15P6, MILR1, HOXA10, TRIM54, HOXA7, CRYM, PPP1R3B, LBP, AL592183.1, BRINP1, ALOX12, RPSAP28, ZNF727, CPEB1, VIT, PPL, SNED1,
CLK1, RP11-291L22.9, KLHL3, CWC22, MSR1, PTX3, SIL1, USP9YP19, PTGFR, KICS2, APOL1, TGFBR2, AL355480.4, P2RX6, HOXA2, SEMA7A, PTGDS, STEAP3, SRPX2, SLC2A3, WARS2, SLC22A1, MTRR, ENPP2, SREBF1,
RPL21P6, KCNN4, ABCA7, CTD-2287O16.1, SERPINF1, ABCC3, AQP1, ANKRD30B, THBS4, NRBF2, PPFIBP1, SUMO2P1, HOXA9, MED15P1, AKR1C2, MAPK10, APCDD1L, NF1P6, TGIF1, SART3, RP11-834C11.12, ENOSF1, CBLB, SERPINE2, RP11-411B10.5,
DCDC2, CYB5D1, ANTXR2, HEXB, ADRA2C, PTER, UPP1, IQCH, NBR2, RP11-453E17.3, AC008592.3, SPATA20, C2orf42, ASL, ANGPTL5, HCG4, CYCSP27, RBPJP5, RP5-1168A5.1, BMPER, SLC31A1, RP13-401N8.3, RPL36AP6, MAFB, IQCJ,
CDC14A, LRRC15, NFASC, FAP, ARL4A, MME, ANKRD30BP1, ABCA6, MTCYBP21, SLC44A1, VCAM1, CSRNP3, LRRC8B, CFAP99, RP11-267D19.2, NBPF4, STRIP2, C3orf18, GPHRA, RP11-206L10.2, BLTP2, LIFR, LTBP2, SPICE1
